Gene list: Benign neoplasm of other endocrine glands and related structures
Species: Homo sapiens
Database: Enrichr library PheWeb 2019
Set type: genes mapped to variants associated with a trait
Resource: http://pheweb.sph.umich.edu/

Genes (26):
- ZNF385D (zinc finger protein 385D)
- TMEM78 (transmembrane protein 78)
- GRIA4 (glutamate ionotropic receptor AMPA type subunit 4)
- WWOX (WW domain containing oxidoreductase)
- FAM124B (family with sequence similarity 124 member B)
- ATF7IP (activating transcription factor 7 interacting protein)
- PTPRU (protein tyrosine phosphatase receptor type U)
- GLIS3 (GLIS family zinc finger 3)
- ABCC4 (ATP binding cassette subfamily C member 4 (PEL blood group))
- MAT2B (methionine adenosyltransferase 2 non-catalytic beta subunit)
- BAIAP2L1 (BAR/IMD domain containing adaptor protein 2 like 1)
- PRSS22 (serine protease 22)
- BTK (Bruton tyrosine kinase)
- RUFY1 (RUN and FYVE domain containing 1)
- KCNJ6 (potassium inwardly rectifying channel subfamily J member 6)
- NBPF6 (NBPF member 6)
- CPEB2 (cytoplasmic polyadenylation element binding protein 2)
- LRP1B (LDL receptor related protein 1B)
- XIRP2 (xin actin binding repeat containing 2)
- GALNTL6 (polypeptide N-acetylgalactosaminyltransferase like 6)
- OPCML (opioid binding protein/cell adhesion molecule like)
- XRCC2 (X-ray repair cross complementing 2)
- CUL3 (cullin 3)
- SUGT1 (SGT1 assembly cochaperone of MIS12 kinetochore complex)
- PRMT6 (protein arginine methyltransferase 6)
- TTC39C (tetratricopeptide repeat domain 39C)
